# Echovirus 9 strain Barty VP1

Organism: Homo sapiens
Source: Enrichr library Virus-Host PPI P-HIPSTer 2020
Set type: human proteins that interact, or are predicted to interact, with a virus or viral protein
Resource: http://phipster.org/

Genes (49):
ATM, BAG3, BRCA1, C4BPB, CD46, CD55, CD8A, CFH, CFHR1, CFHR2, CFHR3, CFHR4, CFHR5, CSMD1, CSMD2, CSNK2A1, CSNK2A2, CTNNB1, EP300, FBLN7, FN1, GABBR1, GRB2, ICAM1, ITGA4,
LILRB1, LILRB2, NOTCH1, NPM1, PFAS, SELE, SELP, SFN, SRC, SRPK2, SRPX, STAT1, STAT3, SUMO2, SVEP1, UBC, VARS1, VCAM1, YWHAB, YWHAE, YWHAG, YWHAH, YWHAQ, YWHAZ
